# Valine, leucine and isoleucine degradation

Organism: Mus musculus
Source: miEAA, KEGG mature

microRNAs (56):
mmu-miR-467f, mmu-miR-150-5p, mmu-miR-105, mmu-miR-669n, mmu-miR-3471, mmu-miR-7b-5p, mmu-miR-34b-5p, mmu-miR-466d-5p, mmu-miR-466n-5p, mmu-miR-30e-5p, mmu-miR-188-3p, mmu-miR-19b-3p, mmu-miR-340-5p, mmu-miR-466q, mmu-miR-758-3p, mmu-miR-136-5p, mmu-miR-17-5p, mmu-miR-181a-5p, mmu-miR-301b-3p, mmu-miR-466k, mmu-miR-127-3p, mmu-miR-26a-5p, mmu-miR-302d-3p, mmu-miR-3087-3p, mmu-miR-324-3p,
mmu-miR-295-3p, mmu-miR-124-3p, mmu-miR-466l-5p, mmu-miR-149-5p, mmu-miR-669f-3p, mmu-miR-1936, mmu-miR-669l-5p, mmu-miR-329-3p, mmu-miR-294-3p, mmu-miR-380-3p, mmu-miR-712-5p, mmu-miR-669a-5p, mmu-miR-362-3p, mmu-miR-425-5p, mmu-miR-466i-5p, mmu-miR-466i-3p, mmu-miR-362-5p, mmu-miR-9-5p, mmu-miR-291a-3p, mmu-miR-5127, mmu-miR-376c-3p, mmu-miR-669p-5p, mmu-miR-669f-5p, mmu-miR-19a-3p, mmu-miR-3470b,
mmu-miR-302a-3p, mmu-miR-541-5p, mmu-miR-125a-3p, mmu-miR-466f-3p, mmu-miR-669c-3p, mmu-miR-302b-3p
